Organism: Saccharomyces cerevisiae S288C
Source: Gene Ontology annotations
Aspect: biological process
Evidence codes: IBA biological aspect of ancestor; IDA direct assay; IEA electronic annotation; IGI genetic interaction; IMP mutant phenotype; IPI physical interaction; TAS traceable author statement

Genes annotated directly (9):
- BEM2 (GTPase-activating protein BEM2): involved in, IEA; IBA
- RGA2 (GTPase-activating protein RGA2): involved in, IMP PMID:12455995; IBA
- RGD2 (GTPase-activating protein RGD2): involved in, IPI with RHO5 PMID:11591390; IBA
- RHO1 (Rho family GTPase RHO1): involved in, IDA PMID:8621575; IGI with PKC1 PMID:8846785; IGI with SLT2 PMID:8846785; IGI with MKK1 PMID:8846785; 1 more
- RHO2 (Rho family GTPase RHO2): involved in, TAS PMID:9891811
- ROM1 (Rho family guanine nucleotide exchange factor ROM1): involved in, IGI with ROM2 PMID:8641285; IBA; IEA
- ROM2 (Rho family guanine nucleotide exchange factor ROM2): involved in, IPI with RHO1 PMID:8641285; IBA; IEA
- RSR1 (Ras family GTPase RSR1): involved in, IMP PMID:1910037; IBA
- SRO7 (Rab GTPase-binding protein SRO7): involved in, IPI with SEC4 PMID:16390997

Genes annotated directly: involved in, IEA (7):
BUD5, GDI1, MRS6, CDC25, DCK1, DSS4, LTE1

Genes annotated directly: involved in, IBA (7):
- RGD1 (GTPase-activating protein RGD1)
- RGD3 (Rgd3p)
- BEM3 (GTPase-activating protein BEM3)
- ECM25 (Ecm25p)
- RHB1 (putative GTPase RHB1)
- TUS1 (Rho family guanine nucleotide exchange factor TUS1)
- RGA1 (GTPase-activating protein RGA1)

Further genes annotated to more specific terms (22):
- GIC1 (Gic1p)
- BMH2 (14-3-3 family protein BMH2)
- RDI1 (Rdi1p)
- RAS2 (Ras family GTPase RAS2)
- CDC42 (Rho family GTPase CDC42)
- TPK1 (cAMP-dependent protein kinase catalytic subunit TPK1)
- NUD1 (Nud1p)
- BMH1 (14-3-3 family protein BMH1)
- TPK3 (cAMP-dependent protein kinase catalytic subunit TPK3)
- SLG1 (Slg1p)
- RAS1 (Ras family GTPase RAS1)
- CYR1 (adenylate cyclase)
- EXO70 (GTP-Rho binding exocyst subunit EXO70)
- GIC2 (Gic2p)
- TPK2 (cAMP-dependent protein kinase catalytic subunit TPK2)
- WSC2 (Wsc2p)
- RPI1 (Rpi1p)
- WSC3 (Wsc3p)
- BEM4 (Bem4p)
- SRV2 (adenylate cyclase-binding protein)
- ERI1 (Eri1p)
- ETP1 (Etp1p)

GO term: small GTPase-mediated signal transduction
An intracellular signaling cassette in which a small monomeric GTPase relays a signal.
Identifier: GO:0007264
Synonyms: small GTPase mediated signal transduction
Parent terms: is a intracellular signaling cassette
Child terms with annotated genes: Ras protein signal transduction (15); Rho protein signal transduction (9); septation initiation signaling (1)
